GO term: cytokine-mediated signaling pathway
Species: Xenopus tropicalis
Database: Gene Ontology annotations
Description: The series of molecular signals initiated by the binding of a cytokine to a receptor on the surface of a cell, and ending with the regulation of a downstream cellular process, e.g. transcription.
Identifier: GO:0019221
Synonyms: cytokine and chemokine mediated signaling pathway; cytokine mediated signalling pathway
Parent terms: is a cell surface receptor signaling pathway; part of cellular response to cytokine stimulus
Child terms with annotated genes: tumor necrosis factor-mediated signaling pathway (8); leptin-mediated signaling pathway (3); adiponectin-activated signaling pathway (2); interleukin-18-mediated signaling pathway (1); interleukin-12-mediated signaling pathway (2); interleukin-15-mediated signaling pathway (2); interleukin-4-mediated signaling pathway (3); Kit signaling pathway (1); interleukin-2-mediated signaling pathway (1); interleukin-7-mediated signaling pathway (1); granulocyte colony-stimulating factor signaling pathway (3); erythropoietin-mediated signaling pathway (2); oncostatin-M-mediated signaling pathway (1); interleukin-17A-mediated signaling pathway (2); chemokine-mediated signaling pathway (6); interleukin-6-mediated signaling pathway (1); ciliary neurotrophic factor-mediated signaling pathway (3); interleukin-17-mediated signaling pathway (7); interleukin-10-mediated signaling pathway (1); interferon-mediated signaling pathway (3)
Aspect: biological process
Evidence codes: IBA biological aspect of ancestor; IEA electronic annotation

Genes annotated directly: acts upstream of or within, IEA (4):
- traf5 (TNF receptor associated factor 5)
- stat2 (signal transducer and activator of transcription 2)
- csf1r (colony stimulating factor 1 receptor)
- il12b (interleukin 12B)

Genes annotated directly: acts upstream of or within, IEA | involved in, IBA (4):
jak3, jak2, edar, tyk2

Genes annotated directly: involved in, IBA (44):
flt3, eda2r, LOC101732940, socs1, stat5b, il11ra, ifnar1, LOC101733452, il21r, socs5, f3, il6st, socs3l, ifnlr1, ifngr2, il22ra1, socs2, tnfrsf19, jak1, socs4, il13ra2, il20rb, cish, il10ra, il20ra,
il2rg, csf2rb, LOC105946938, prlr, csf3r, stat6, il1b, ifngr2.2, il1rap, ifnar2, stat4, socs3, il10rb, il16, lepr, osmr, crlf1, LOC108647342, lifr

Further genes annotated to more specific terms (46):
- adipor1 (adiponectin receptor 1)
- adipor2 (adiponectin receptor 2)
- cd4 (cd4 receptor)
- chuk (component of inhibitor of nuclear factor kappa B kinase complex)
- clcf1 (cardiotrophin like cytokine factor 1)
- cntf (ciliary neurotrophic factor)
- cntfr (ciliary neurotrophic factor receptor)
- commd7 (COMM domain containing 7)
- csf3 (colony stimulating factor 3)
- cxcl12 (C-X-C motif chemokine ligand 12)
- epo (erythropoietin)
- epor (erythropoietin receptor)
- foxc1 (forkhead box C1)
- gpr35 (G protein-coupled receptor 35)
- hax1 (HCLS1 associated protein X-1)
- ikbkb (inhibitor of kappa light polypeptide gene enhancer in B-cells, kinase beta)
- il10 (interleukin 10)
- il15ra (interleukin 15 receptor subunit alpha)
- il17ra (interleukin 17 receptor A)
- il17rc (interleukin 17 receptor C)
- il17rd (interleukin 17 receptor D)
- il17re (interleukin 17 receptor E)
- il17rel (interleukin 17 receptor E like gene 1)
- il18rap (interleukin 18 receptor accessory protein)
- il2rb (interleukin 2 receptor subunit beta)
- il4r (interleukin 4 receptor)
- il6 (interleukin 6)
- il7r (interleukin 7 receptor)
- jagn1 (jagunal homolog 1)
- kit (KIT proto-oncogene receptor tyrosine kinase)
- lep (leptin)
- LOC100493914
- LOC105947414 (adapter protein CIKS)
- LOC105948365 (uncharacterized LOC105948365)
- mpl (MPL proto-oncogene, thrombopoietin receptor)
- nsmaf (neutral sphingomyelinase activation associated factor)
- sh2b3 (SH2B adaptor protein 3)
- stat1 (signal transducer and activator of transcription 1)
- stat3 (signal transducer and activator of transcription 3 gene 1)
- stat3.2 (signal transducer and activator of transcription 3, gene 2)
- tnfrsf11a (tumor necrosis factor receptor superfamily member 11a)
- traf1 (TNF receptor associated factor 1)
- traf2 (TNF receptor associated factor 2)
- traf3 (TNF receptor associated factor 3)
- traf3ip3 (TRAF3 interacting protein 3)
- wbp1l (WW domain binding protein 1 like)
